# galactose metabolism

Organism: Homo sapiens
Source: Harmonizome dataset KEGG Pathways
Set type: pathway
Association: protein-pathway associations from curated pathways
Measurement: association by literature curation

The chemical reactions and pathways involving galactose, the aldohexose galacto-hexose. D-galactose is widely distributed in combined form in plants, animals and microorganisms as a constituent of oligo- and polysaccharides; it also occurs in galactolipids and as its glucoside in lactose and melibiose. (Gene Ontology, GO_0006012)

Genes (32):
LALBA, PGM3, PFKP, UGP2, B4GALT1, GALK2, G6PC1, GALE, RDH13, AKR1B10, RDH12, MGAM, AKR1B1, GALK1, HK3, LCT, GANC, B4GALT2, GLB1, GLA, RDH11, HSD3B7, GALT, GAA, HK1,
PGM1, PFKL, G6PC2, RDH14, HK2, GCK, PFKM

Link: http://www.genome.jp/kegg/pathway/hsa/hsa00052.html
